N-linked glycan biosynthetic pathway
Homo sapiens, Rat Genome Database Pathway Ontology annotations

Those metabolic reactions involved in the synthesis of N-linked glycans. A 14 residue sugar is first built on a dolichol carrier and then attached to the amide group of an asparagine of a nascent polypeptide chain. The asparagine is in a specific amino acid sequence. Subsequent processing involves removal as well as addition of various sugars and produces a wide range of N-glycan structures.

Identifier: PW:0000192
Parent terms: is a glycan metabolic pathway
Evidence codes: IEA electronic annotation

Genes annotated directly: IEA from KEGG (49):
ALG13, ALG9, DPM2, STT3B, TUSC3, ST6GAL1, MAN2A1, DPM1, DDOST, B4GALT3, MOGS, ALG1, RFT1, ALG14, ALG3, MGAT4C, MGAT1, DOLPP1, ST6GAL2, ALG5, MGAT5B, MAN2A2, DPAGT1, ALG8, MGAT4A,
DPM3, DAD1, RPN2, FUT8, MGAT2, MAN1B1, ALG12, B4GALT1, MGAT5, ALG10B, DOLK, ALG2, ALG11, RPN1, GANAB, MAN1C1, MGAT4B, B4GALT2, MGAT3, MAN1A1, ALG10, STT3A, ALG6, MAN1A2
